microRNA set: Highly expressed in Fibroblast trophoblast
Species: Rattus norvegicus
Database: miEAA, Cellular miRNAome Highly expressed mature

microRNAs (13):
- rno-miR-21-5p
- rno-miR-30a-5p
- rno-miR-22-3p
- rno-miR-100-5p
- rno-miR-92a-3p
- rno-miR-10b-5p
- rno-let-7f-5p
- rno-miR-99b-5p
- rno-miR-143-3p
- rno-miR-222-3p
- rno-let-7c-5p
- rno-miR-27a-3p
- rno-miR-10a-5p
